tRNA (adenine(58)-N1)-methyltransferase activity
Gallus gallus, Gene Ontology annotations

Catalysis of the reaction: adenosine(58) in tRNA + S-adenosyl-L-methionine = H+ + N(1)-methyladenosine(58) in tRNA + S-adenosyl-L-homocysteine.

Identifier: GO:0160107
Synonyms: tRNA (adenine(58)-N(1))-methyltransferase activity; tRNA (m(1)A(58)) methyltransferase; tRNA m(1)A(58) methyltransferase
Parent terms: is a tRNA (adenine) methyltransferase activity
Aspect: molecular function
Evidence codes: IBA biological aspect of ancestor; IEA electronic annotation

Genes annotated directly (2):
- TRMT61A (tRNA methyltransferase 61A): enables, IEA; IBA
- TRMT61B (tRNA methyltransferase 61B): enables, IEA; IBA
